15897868-Table2b
Homo sapiens, Harmonizome dataset GeneSigDB Published Gene Signatures

Study: PMID:15897868
Link: http://genesigdb.org/genesigdb/signaturedetail.jsp?signatureId=15897868-Table2b
Set type: PubMedID
Association: gene-PubMedID associations by PubMedID of publication reporting gene signature
Measurement: association by data aggregation

Genes (18):
- PTX3 (pentraxin 3)
- GFPT2 (glutamine--fructose-6-phosphate transaminase 2)
- RAB31 (RAB31, member RAS oncogene family)
- PTGS2 (prostaglandin-endoperoxide synthase 2)
- DCLK1 (doublecortin like kinase 1)
- FST (follistatin)
- DPYSL3 (dihydropyrimidinase like 3)
- LIPG (lipase G, endothelial type)
- MMP1 (matrix metallopeptidase 1)
- NFKBIA (NFKB inhibitor alpha)
- IGFBP3 (insulin like growth factor binding protein 3)
- BCHE (butyrylcholinesterase)
- TNIP1 (TNFAIP3 interacting protein 1)
- CHL1 (cell adhesion molecule L1 like)
- CXCL3 (C-X-C motif chemokine ligand 3)
- IL6 (interleukin 6)
- CTNND2 (catenin delta 2)
- CCL20 (C-C motif chemokine ligand 20)
